# CHD9

Organism: Homo sapiens
Source: miEAA, NPInter mature

microRNAs (56):
hsa-miR-378a-3p, hsa-miR-4458, hsa-miR-647, hsa-miR-526b-3p, hsa-miR-15a-3p, hsa-miR-1286, hsa-miR-20a-3p, hsa-miR-17-3p, hsa-miR-548m, hsa-miR-2115-3p, hsa-miR-361-3p, hsa-miR-570-3p, hsa-miR-490-3p, hsa-miR-155-3p, hsa-miR-4294, hsa-miR-629-3p, hsa-miR-497-3p, hsa-miR-4261, hsa-miR-575, hsa-miR-186-3p, hsa-miR-20b-3p, hsa-miR-1324, hsa-miR-340-3p, hsa-miR-93-3p, hsa-miR-302b-3p,
hsa-miR-512-3p, hsa-miR-1301-3p, hsa-miR-195-3p, hsa-miR-6838-5p, hsa-miR-106a-3p, hsa-miR-494-3p, hsa-miR-551b-3p, hsa-miR-98-5p, hsa-miR-545-3p, hsa-miR-539-5p, hsa-miR-106b-3p, hsa-miR-15b-3p, hsa-miR-590-3p, hsa-miR-619-3p, hsa-miR-509-3p, hsa-miR-656-3p, hsa-miR-3074-3p, hsa-miR-3153, hsa-miR-299-3p, hsa-miR-16-1-3p, hsa-miR-302d-3p, hsa-miR-519d-3p, hsa-miR-4500, hsa-miR-503-5p, hsa-miR-379-3p,
hsa-miR-194-5p, hsa-miR-1248, hsa-miR-646, hsa-miR-103a-2-5p, hsa-miR-424-3p, hsa-miR-374b-3p
